Set: mitotic sister chromatid segregation
Species: Homo sapiens
Database: Harmonizome dataset GO Biological Process Annotations 2025
Description: The cell cycle process in which replicated homologous chromosomes are organized and then physically separated and apportioned to two sets during the mitotic cell cycle. Each replicated chromosome, composed of two sister chromatids, aligns at the cell equator, paired with its homologous partner. One homolog of each morphologic type goes into each of the resulting chromosome sets. (Gene Ontology, GO_0000070)
Link: http://amigo.geneontology.org/amigo/term/GO:0000070
Set type: biological process
Association: gene-biological process associations from curated gene annotations
Measurement: association by literature curation

Genes (121):
AAAS, ABRAXAS1, ABRAXAS2, AKAP8L, ANKRD53, ARHGEF10, AURKB, BCCIP, BECN1, BIRC5, BOD1, CCDC61, CCDC66, CCNB1, CDC23, CDCA5, CDCA8, CENPE, CENPI, CENPK, CEP192, CEP55, CHEK2, CHMP1A, CHMP1B,
CHMP2A, CHMP2B, CHMP4B, CHMP4C, CHMP5, CHMP6, CHMP7, CLASP1, CLASP2, CUL3, DCTN2, DIS3L2, DLGAP5, EML3, EML4, ESPL1, FLNA, GOLGA2, H2BW1, INCENP, INO80, KIF11, KIF14, KIF15, KIF18A,
KIF18B, KIF22, KIF23, KIF25, KIF2A, KIF2C, KIF3B, KIFC1, KLHL22, KMT5A, KNL1, KNSTRN, KNTC1, KPNB1, LSM14A, MAP9, MIS12, MISP, MZT1, NCAPD2, NCAPD3, NCAPG, NCAPG2, NCAPH, NCAPH2,
NDC80, NUDC, NUP62, NUSAP1, OFD1, PDCD6IP, PHF13, PIBF1, PINX1, PLK1, PMEPA1, PPP1CC, PRC1, PSRC1, RAB11A, RAB33B, RAN, RANGRF, RHOA, RNF103-CHMP3, RRS1, SEH1L, SKA1, SKA2, SKA3,
SMC1A, SMC3, SMC4, SPAG5, SPDL1, SPICE1, STAG2, TENT4A, TEX14, TPX2, TTR, TUBG1, TUBG2, UHRF1, VPS4A, VPS4B, WAPL, WRAP73, ZNF207, ZW10, ZWINT
